Gene set: negative regulation of telomere maintenance
Species: Homo sapiens
Database: Harmonizome dataset GO Biological Process Annotations 2023
Description: Any process that stops, prevents, or reduces the frequency, rate or extent of a process that affects and monitors the activity of telomeric proteins and the length of telomeric DNA. (Gene Ontology, GO_0032205)
Link: http://amigo.geneontology.org/amigo/term/GO_0032205
Set type: biological process
Association: gene-biological process associations from curated gene annotations
Measurement: association by literature curation

Genes (16):
SMG6 ERCC4 PINX1 ERCC1 TERF2 RAD50 NBN RTEL1 TERF1 PARP1 SLX4 ATM TNKS TERF2IP TNKS2 SLX1A
